pharyngeal musculature
Danio rerio, ZFIN single-gene phenotypes, by affected structure or process

Muscle system of the pharyngeal region.

Identifier: ZFA:0001307
Parent terms: is a cephalic musculature; part of pharyngeal arch
Child terms with annotated genes: branchial muscle (3); mandibular muscle (31); hyoid muscle (23)
Aspect: zebrafish anatomy

Genes whose perturbation gives this phenotype (5):
- mkxa (mohawk homeobox a): (decreased amount) WT + MO1-mkxa + MO4-tp53 ZDB-PUB-091221-25; (decreased amount) WT + MO2-mkxa ZDB-PUB-091221-25
- myoc (myocilin): (peripheral region absent) myoc<ucl2/ucl2> (AB) ZDB-PUB-210213-9
- tcf21 (transcription factor 21): (absent) tcf21<sk1/sk1>; pd37Tg; zf13Tg ZDB-PUB-151228-1
- chn: (absent) chn<b146> (AB) ZDB-PUB-961014-987
- esrra (estrogen related receptor alpha): (increased amount) WT + MO3-esrra + MO4-esrra ZDB-PUB-151216-21

Further genes annotated to more specific terms (37):
tbx1 mef2ca smyd1b prdm1a noc3l six1b myo18b meox1 eya1 pax3b hel mob4 met scxa tmod4 aldh1a2 kmt2d psmb1 edn1 pax3a pitx2 hsp90aa1.1 gdf3 lmod3 ric1
unc45b hspb1 ret ext2 gfra3 barx1 artnb rnf2 tln1 cyp26b1 gpc4 ctcf
